Set: PMC3784161 F1
Species: Homo sapiens
Database: Enrichr library PFOCR Pathways 2023
Study: PMC3784161
Set type: genes read from a pathway figure of a published paper
Resource: https://pfocr.wikipathways.org/

Genes (10):
- FOXO1 (forkhead box O1)
- GSK3B (glycogen synthase kinase 3 beta)
- IRS1 (insulin receptor substrate 1)
- MLST8 (MTOR associated protein MLST8)
- PTEN (phosphatase and tensin homolog)
- RHEB (Ras homolog, mTORC1 binding)
- RICTOR (RPTOR independent companion of MTOR complex 2)
- SRC (SRC proto-oncogene, non-receptor tyrosine kinase)
- TSC1 (TSC complex subunit 1)
- TSC2 (TSC complex subunit 2)
